# RBFOX2 (RNA binding fox-1 homolog 2)

Organism: Homo sapiens
Source: TransmiR v3, ChIP-seq

Level 1: binding at a predicted promoter (276):
hsa-mir-12135, hsa-mir-582, hsa-mir-4667, hsa-mir-3161, hsa-mir-1207, hsa-mir-1184-2, hsa-mir-3648-1, hsa-mir-12119, hsa-mir-338, hsa-mir-5688, hsa-mir-1302-10, hsa-mir-4645, hsa-mir-6511a-2, hsa-mir-4442, hsa-mir-548f-3, hsa-mir-4508, hsa-mir-3174, hsa-mir-4304, hsa-mir-3960, hsa-mir-1250, hsa-mir-4710, hsa-mir-497, hsa-mir-8065, hsa-mir-4683, hsa-mir-1271,
hsa-mir-3188, hsa-mir-1302-9, hsa-mir-10395, hsa-mir-3928, hsa-mir-3919, hsa-mir-4737, hsa-mir-4713, hsa-mir-342, hsa-mir-4783, hsa-mir-4716, hsa-mir-4736, hsa-mir-181b-2, hsa-mir-8085, hsa-mir-3678, hsa-mir-1302-2, hsa-mir-219a-1, hsa-mir-3180-4, hsa-mir-4660, hsa-mir-5707, hsa-mir-6724-4, hsa-mir-4530, hsa-mir-141, hsa-mir-6129, hsa-mir-1199, hsa-mir-4437,
hsa-mir-4420, hsa-mir-9898, hsa-mir-4754, hsa-mir-5703, hsa-mir-548ae-1, hsa-mir-3178, hsa-mir-10394, hsa-mir-3686, hsa-mir-1302-3, hsa-mir-944, hsa-mir-4731, hsa-mir-7-2, hsa-mir-606, hsa-mir-10392, hsa-mir-4536-1, hsa-mir-1260b, hsa-mir-26a-1, hsa-mir-12114, hsa-mir-657, hsa-mir-548au, hsa-mir-4256, hsa-mir-4522, hsa-mir-4536-2, hsa-mir-9903, hsa-mir-12121,
hsa-mir-3183, hsa-mir-9718, hsa-mir-6504, hsa-mir-670, hsa-mir-5188, hsa-mir-3180-2, hsa-mir-3124, hsa-mir-200c, hsa-mir-34a, hsa-mir-3184, hsa-mir-4678, hsa-mir-3973, hsa-mir-6510, hsa-mir-1234, hsa-mir-5004, hsa-mir-5692c-2, hsa-mir-4486, hsa-mir-4740, hsa-mir-4802, hsa-mir-320b-1, hsa-mir-1243, hsa-mir-5087, hsa-mir-4767, hsa-mir-5189, hsa-mir-10401,
hsa-mir-7845, hsa-mir-563, hsa-mir-12115, hsa-mir-564, hsa-mir-11401, hsa-mir-6529, hsa-mir-548ak, hsa-mir-4505, hsa-mir-8076, hsa-mir-195, hsa-mir-12128, hsa-mir-3195, hsa-mir-4746, hsa-mir-4525, hsa-mir-10523, hsa-mir-3915, hsa-mir-4425, hsa-mir-605, hsa-mir-4464, hsa-mir-5787, hsa-mir-6090, hsa-mir-3126, hsa-mir-1184-3, hsa-mir-548v, hsa-mir-10525,
hsa-mir-9851, hsa-mir-9-3, hsa-mir-7112, hsa-mir-1301, hsa-mir-4674, hsa-mir-1225, hsa-mir-3927, hsa-mir-6073, hsa-mir-6796, hsa-mir-10393, hsa-mir-197, hsa-mir-3975, hsa-mir-10400, hsa-mir-4796, hsa-mir-1843, hsa-mir-4514, hsa-mir-10398, hsa-mir-6089-1, hsa-mir-4659b, hsa-mir-548h-2, hsa-mir-10396a, hsa-mir-4669, hsa-mir-4520-2, hsa-mir-153-2, hsa-mir-26a-2,
hsa-mir-3913-2, hsa-mir-8089, hsa-mir-548f-5, hsa-mir-3921, hsa-mir-4513, hsa-mir-4714, hsa-mir-1205, hsa-mir-6842, hsa-mir-2052, hsa-mir-938, hsa-mir-4665, hsa-mir-3202-2, hsa-mir-181d, hsa-mir-9-1, hsa-mir-6859-4, hsa-mir-12129, hsa-mir-1206, hsa-mir-4325, hsa-mir-663a, hsa-mir-1244-2, hsa-mir-3648-2, hsa-mir-10399, hsa-mir-8082, hsa-mir-568, hsa-mir-6770-2,
hsa-mir-7703, hsa-mir-10396b, hsa-mir-10397, hsa-mir-1184-1, hsa-mir-455, hsa-mir-6083, hsa-mir-4732, hsa-mir-3187, hsa-mir-548x, hsa-mir-4466, hsa-mir-639, hsa-mir-6724-3, hsa-mir-3143, hsa-mir-200a, hsa-mir-6077, hsa-mir-3649, hsa-mir-3180-3, hsa-mir-12132, hsa-mir-4429, hsa-mir-4757, hsa-mir-4251, hsa-mir-4734, hsa-mir-4278, hsa-mir-12127, hsa-mir-4473,
hsa-mir-1282, hsa-mir-604, hsa-mir-12122, hsa-mir-6859-2, hsa-mir-3200, hsa-mir-3667, hsa-mir-200b, hsa-mir-3190, hsa-mir-718, hsa-mir-190a, hsa-mir-661, hsa-mir-3622b, hsa-mir-3199-1, hsa-mir-3180-5, hsa-mir-595, hsa-mir-3661, hsa-mir-4712, hsa-mir-12130, hsa-mir-335, hsa-mir-10a, hsa-mir-3908, hsa-mir-320e, hsa-mir-6815, hsa-mir-144, hsa-mir-6788,
hsa-mir-451a, hsa-mir-3619, hsa-mir-21, hsa-mir-8078, hsa-mir-181c, hsa-mir-12124, hsa-mir-6765, hsa-mir-4638, hsa-mir-6724-1, hsa-mir-5684, hsa-mir-3665, hsa-mir-651, hsa-mir-6858, hsa-mir-1976, hsa-mir-12133, hsa-mir-4322, hsa-mir-7155, hsa-mir-4492, hsa-mir-6131, hsa-mir-2861, hsa-mir-1538, hsa-mir-3134, hsa-mir-7978, hsa-mir-429, hsa-mir-4477b,
hsa-mir-615, hsa-mir-572, hsa-mir-4516, hsa-mir-3664, hsa-mir-3180-1, hsa-mir-1270, hsa-mir-3650, hsa-mir-4474, hsa-mir-139, hsa-mir-3913-1, hsa-mir-7854, hsa-mir-6724-2, hsa-mir-5002, hsa-mir-4309, hsa-mir-7-3, hsa-mir-5693, hsa-mir-1285-2, hsa-mir-129-2, hsa-mir-181a-2, hsa-mir-5699, hsa-mir-4728, hsa-mir-12136, hsa-mir-4444-2, hsa-mir-7846, hsa-mir-1179,
hsa-mir-5696

Level 2: binding at a promoter supported by high-throughput data (784):
hsa-mir-1296, hsa-mir-8077, hsa-mir-548ac, hsa-mir-1228, hsa-mir-6773, hsa-mir-4657, hsa-mir-6878, hsa-mir-4320, hsa-mir-6779, hsa-mir-504, hsa-mir-4435-1, hsa-mir-4750, hsa-mir-3127, hsa-mir-15b, hsa-mir-4733, hsa-mir-6871, hsa-mir-6719, hsa-mir-933, hsa-mir-640, hsa-mir-2110, hsa-mir-6081, hsa-mir-2116, hsa-mir-4317, hsa-mir-4668, hsa-mir-6125,
hsa-mir-583, hsa-mir-3142, hsa-mir-1281, hsa-mir-4725, hsa-mir-4263, hsa-mir-586, hsa-mir-877, hsa-mir-26b, hsa-mir-483, hsa-mir-589, hsa-mir-3162, hsa-mir-765, hsa-mir-3164, hsa-mir-148a, hsa-mir-620, hsa-mir-4479, hsa-mir-3610, hsa-mir-630, hsa-mir-5095, hsa-mir-101-2, hsa-mir-4498, hsa-mir-6716, hsa-let-7d, hsa-mir-5582, hsa-mir-27a,
hsa-mir-1254-1, hsa-mir-1237, hsa-mir-18a, hsa-mir-98, hsa-mir-562, hsa-mir-298, hsa-mir-624, hsa-mir-4751, hsa-mir-5194, hsa-mir-4764, hsa-mir-548am, hsa-mir-6880, hsa-mir-4639, hsa-mir-3163, hsa-mir-6864, hsa-mir-548h-1, hsa-mir-550a-1, hsa-mir-647, hsa-mir-4646, hsa-mir-3936, hsa-mir-637, hsa-mir-3679, hsa-mir-1180, hsa-mir-7107, hsa-mir-6882,
hsa-mir-3922, hsa-mir-3146, hsa-mir-1306, hsa-mir-499a, hsa-mir-4775, hsa-mir-548h-3, hsa-mir-424, hsa-mir-7851, hsa-mir-652, hsa-mir-126, hsa-mir-6822, hsa-mir-4632, hsa-mir-1273h, hsa-mir-4729, hsa-mir-676, hsa-mir-191, hsa-mir-500b, hsa-mir-5695, hsa-mir-4659a, hsa-mir-623, hsa-mir-3613, hsa-mir-6736, hsa-mir-4458, hsa-mir-612, hsa-mir-1825,
hsa-mir-6512, hsa-mir-580, hsa-mir-96, hsa-mir-4515, hsa-mir-3158-1, hsa-mir-555, hsa-mir-4771-2, hsa-mir-6850, hsa-mir-6070, hsa-mir-5585, hsa-mir-4635, hsa-mir-4999, hsa-mir-5009, hsa-mir-182, hsa-mir-4642, hsa-mir-6783, hsa-mir-6800, hsa-mir-635, hsa-mir-6785, hsa-mir-5091, hsa-mir-501, hsa-mir-6817, hsa-mir-6759, hsa-mir-449b, hsa-mir-760,
hsa-mir-4448, hsa-mir-6787, hsa-mir-4730, hsa-mir-1238, hsa-mir-3680-1, hsa-mir-3157, hsa-mir-6837, hsa-mir-3198-1, hsa-mir-6133, hsa-mir-30c-1, hsa-mir-19a, hsa-mir-20a, hsa-mir-4424, hsa-mir-601, hsa-mir-6852, hsa-mir-548e, hsa-mir-340, hsa-mir-1278, hsa-mir-1229, hsa-mir-5581, hsa-mir-941-4, hsa-mir-95, hsa-mir-1303, hsa-mir-4461, hsa-mir-4721,
hsa-mir-4690, hsa-mir-554, hsa-mir-17, hsa-mir-6514, hsa-mir-6840, hsa-mir-617, hsa-mir-6791, hsa-mir-6513, hsa-mir-3940, hsa-mir-6876, hsa-mir-941-1, hsa-mir-23b, hsa-mir-4440, hsa-mir-4769, hsa-mir-3179-4, hsa-mir-222, hsa-mir-6806, hsa-mir-548l, hsa-mir-1273f, hsa-mir-613, hsa-mir-6823, hsa-mir-1292, hsa-mir-449a, hsa-mir-3179-1, hsa-mir-19b-1,
hsa-mir-3173, hsa-mir-6851, hsa-mir-92a-1, hsa-mir-548a-3, hsa-mir-5090, hsa-mir-5010, hsa-mir-5190, hsa-mir-6821, hsa-mir-6797, hsa-mir-6886, hsa-mir-7106, hsa-mir-4258, hsa-mir-330, hsa-mir-3916, hsa-mir-1273c, hsa-mir-4672, hsa-mir-4763, hsa-mir-1249, hsa-mir-130b, hsa-mir-6739, hsa-mir-6826, hsa-mir-550a-2, hsa-mir-3202-1, hsa-mir-4444-1, hsa-mir-4700,
hsa-mir-1294, hsa-mir-378d-2, hsa-mir-6814, hsa-mir-4648, hsa-mir-6892, hsa-mir-6511a-1, hsa-mir-2467, hsa-mir-6717, hsa-mir-4519, hsa-mir-6509, hsa-mir-616, hsa-mir-1304, hsa-mir-4633, hsa-mir-33b, hsa-mir-6508, hsa-mir-6861, hsa-mir-6820, hsa-mir-101-1, hsa-mir-6808, hsa-mir-4658, hsa-mir-6132, hsa-mir-6855, hsa-mir-6872, hsa-mir-3654, hsa-mir-6079,
hsa-mir-107, hsa-mir-4743, hsa-mir-452, hsa-mir-450a-1, hsa-mir-550a-3, hsa-mir-6859-3, hsa-mir-6833, hsa-mir-664b, hsa-mir-3912, hsa-mir-4785, hsa-mir-3677, hsa-mir-29c, hsa-mir-4688, hsa-mir-6775, hsa-mir-8086, hsa-mir-6730, hsa-mir-6812, hsa-mir-6810, hsa-mir-744, hsa-mir-6890, hsa-mir-4459, hsa-mir-4744, hsa-mir-6748, hsa-mir-3177, hsa-mir-6075,
hsa-mir-4651, hsa-mir-3607, hsa-mir-1182, hsa-mir-1236, hsa-mir-5192, hsa-mir-2277, hsa-mir-4653, hsa-mir-8063, hsa-mir-6754, hsa-mir-6780b, hsa-mir-3137, hsa-mir-6798, hsa-mir-5706, hsa-mir-6734, hsa-mir-4315-1, hsa-mir-5687, hsa-mir-7150, hsa-mir-6847, hsa-mir-6792, hsa-mir-6827, hsa-mir-6743, hsa-mir-6862-1, hsa-mir-1266, hsa-mir-4306, hsa-mir-3194,
hsa-mir-634, hsa-mir-4482, hsa-mir-6752, hsa-mir-454, hsa-mir-766, hsa-mir-6883, hsa-mir-7974, hsa-mir-22, hsa-mir-548p, hsa-mir-6762, hsa-mir-3115, hsa-mir-943, hsa-mir-6757, hsa-mir-4504, hsa-mir-6824, hsa-mir-3191, hsa-mir-597, hsa-mir-940, hsa-mir-6768, hsa-mir-6727, hsa-mir-202, hsa-mir-6516, hsa-let-7f-2, hsa-mir-548j, hsa-mir-644a,
hsa-mir-3153, hsa-mir-4804, hsa-mir-30d, hsa-mir-4685, hsa-mir-192, hsa-mir-3671, hsa-mir-671, hsa-mir-5697, hsa-mir-4427, hsa-mir-3944, hsa-mir-301a, hsa-mir-922, hsa-mir-576, hsa-mir-548ax, hsa-mir-3680-2, hsa-mir-146a, hsa-mir-6738, hsa-mir-4755, hsa-mir-548ar, hsa-mir-4499, hsa-mir-6818, hsa-mir-3132, hsa-mir-4517, hsa-mir-6889, hsa-mir-1178,
hsa-mir-769, hsa-mir-6884, hsa-mir-648, hsa-mir-942, hsa-mir-6763, hsa-mir-6770-1, hsa-mir-93, hsa-mir-6854, hsa-mir-6832, hsa-mir-5003, hsa-mir-3199-2, hsa-mir-3620, hsa-mir-6894, hsa-mir-1343, hsa-mir-4677, hsa-mir-1539, hsa-mir-146b, hsa-mir-6868, hsa-mir-6721, hsa-mir-627, hsa-mir-106b, hsa-mir-6843, hsa-mir-3655, hsa-mir-6750, hsa-mir-486-1,
hsa-mir-941-5, hsa-mir-4720, hsa-mir-3116-1, hsa-mir-618, hsa-mir-3615, hsa-mir-6870, hsa-mir-6845, hsa-mir-3978, hsa-mir-4315-2, hsa-mir-632, hsa-mir-1226, hsa-mir-196a-1, hsa-mir-8055, hsa-mir-4747, hsa-mir-4803, hsa-mir-4781, hsa-mir-6879, hsa-mir-6888, hsa-mir-1290, hsa-mir-6761, hsa-mir-658, hsa-let-7f-1, hsa-mir-345, hsa-mir-3909, hsa-mir-4438,
hsa-mir-28, hsa-mir-2355, hsa-mir-548o-2, hsa-mir-6838, hsa-mir-4741, hsa-mir-1285-1, hsa-mir-3193, hsa-mir-4687, hsa-mir-33a, hsa-mir-6789, hsa-mir-6764, hsa-mir-1291, hsa-mir-1276, hsa-mir-6753, hsa-mir-548at, hsa-mir-6829, hsa-mir-6865, hsa-mir-7109, hsa-mir-6848, hsa-mir-4512, hsa-mir-548d-1, hsa-mir-4784, hsa-mir-762, hsa-mir-6836, hsa-mir-5587,
hsa-mir-1273d, hsa-mir-3651, hsa-mir-6769b, hsa-mir-1233-2, hsa-mir-8072, hsa-mir-3138, hsa-mir-3684, hsa-mir-3658, hsa-let-7a-3, hsa-mir-6803, hsa-mir-6770-3, hsa-mir-502, hsa-mir-628, hsa-mir-6777, hsa-mir-7110, hsa-mir-4795, hsa-mir-23a, hsa-mir-3135a, hsa-mir-3609, hsa-mir-6778, hsa-mir-378a, hsa-mir-6807, hsa-mir-5089, hsa-mir-6511b-2, hsa-mir-6830,
hsa-mir-600, hsa-mir-4777, hsa-mir-505, hsa-mir-218-1, hsa-mir-6747, hsa-mir-1267, hsa-mir-548aq, hsa-mir-7108, hsa-mir-629, hsa-mir-378j, hsa-mir-6844, hsa-mir-1469, hsa-mir-4699, hsa-mir-4503, hsa-mir-5690, hsa-mir-4742, hsa-mir-1284, hsa-mir-3133, hsa-mir-638, hsa-mir-1909, hsa-mir-548k, hsa-mir-6790, hsa-mir-24-2, hsa-mir-3064, hsa-mir-6751,
hsa-mir-4664, hsa-mir-5584, hsa-mir-30e, hsa-mir-3939, hsa-mir-3140, hsa-mir-6875, hsa-mir-4758, hsa-mir-591, hsa-mir-660, hsa-mir-3662, hsa-mir-4766, hsa-mir-1293, hsa-mir-4308, hsa-mir-2278, hsa-mir-6893, hsa-mir-1273g, hsa-mir-296, hsa-mir-3120, hsa-mir-491, hsa-mir-6866, hsa-mir-4753, hsa-mir-301b, hsa-mir-6124, hsa-mir-3121, hsa-mir-4786,
hsa-mir-1302-4, hsa-mir-6853, hsa-mir-4680, hsa-mir-3917, hsa-mir-6776, hsa-mir-378g, hsa-mir-1248, hsa-mir-4722, hsa-mir-3926-1, hsa-mir-32, hsa-mir-6506, hsa-mir-1183, hsa-mir-4485, hsa-mir-3192, hsa-mir-3652, hsa-mir-3198-2, hsa-mir-4738, hsa-mir-567, hsa-mir-761, hsa-mir-1302-11, hsa-mir-3150a, hsa-mir-941-3, hsa-mir-6846, hsa-mir-7111, hsa-mir-556,
hsa-mir-3125, hsa-mir-6804, hsa-mir-4496, hsa-mir-6766, hsa-mir-588, hsa-mir-3171, hsa-let-7i, hsa-mir-1277, hsa-mir-6809, hsa-mir-4735, hsa-mir-4655, hsa-mir-3170, hsa-mir-1255b-2, hsa-mir-6511b-1, hsa-mir-941-2, hsa-mir-8064, hsa-mir-608, hsa-mir-6746, hsa-mir-590, hsa-mir-4762, hsa-mir-1233-1, hsa-mir-1288, hsa-mir-326, hsa-mir-3941, hsa-mir-1204,
hsa-mir-188, hsa-mir-6782, hsa-mir-4726, hsa-mir-16-1, hsa-let-7g, hsa-mir-937, hsa-mir-532, hsa-mir-183, hsa-mir-664a, hsa-mir-6831, hsa-mir-378e, hsa-mir-6839, hsa-mir-5588, hsa-mir-625, hsa-mir-7161, hsa-mir-3653, hsa-mir-140, hsa-mir-6733, hsa-mir-626, hsa-mir-4765, hsa-mir-193a, hsa-mir-636, hsa-mir-1302-5, hsa-mir-6869, hsa-mir-320b-2,
hsa-mir-593, hsa-mir-4326, hsa-mir-1244-4, hsa-mir-548bb, hsa-mir-3122, hsa-mir-4467, hsa-mir-6737, hsa-mir-4748, hsa-mir-3128, hsa-mir-5088, hsa-mir-4723, hsa-mir-4681, hsa-mir-6740, hsa-mir-558, hsa-mir-6755, hsa-mir-6767, hsa-mir-8066, hsa-mir-6781, hsa-mir-6741, hsa-mir-320a, hsa-mir-6742, hsa-mir-1322, hsa-mir-6835, hsa-mir-4259, hsa-mir-27b,
hsa-mir-3688-2, hsa-mir-103a-1, hsa-mir-4800, hsa-mir-339, hsa-mir-578, hsa-mir-621, hsa-mir-6874, hsa-mir-23c, hsa-mir-548n, hsa-mir-607, hsa-mir-4434, hsa-mir-6729, hsa-mir-559, hsa-mir-4709, hsa-mir-6801, hsa-mir-5001, hsa-mir-30b, hsa-mir-4449, hsa-mir-210, hsa-mir-6794, hsa-mir-7641-2, hsa-mir-6726, hsa-mir-7113, hsa-mir-4523, hsa-mir-6802,
hsa-mir-6828, hsa-mir-4782, hsa-mir-4489, hsa-mir-6728, hsa-mir-484, hsa-mir-6758, hsa-mir-581, hsa-mir-4422, hsa-mir-548b, hsa-mir-6786, hsa-mir-4292, hsa-mir-566, hsa-mir-365b, hsa-mir-3605, hsa-mir-6859-1, hsa-mir-6732, hsa-mir-6769a, hsa-mir-500a, hsa-mir-4727, hsa-mir-4511, hsa-mir-1181, hsa-mir-4707, hsa-mir-6881, hsa-mir-4779, hsa-mir-6749,
hsa-mir-4641, hsa-mir-6515, hsa-mir-3130-2, hsa-mir-553, hsa-mir-25, hsa-mir-1256, hsa-mir-194-2, hsa-mir-4797, hsa-mir-3155a, hsa-mir-4295, hsa-mir-1915, hsa-let-7b, hsa-mir-611, hsa-mir-6877, hsa-mir-7114, hsa-mir-5094, hsa-mir-92b, hsa-mir-7855, hsa-mir-1537, hsa-mir-193b, hsa-mir-4506, hsa-mir-6780a, hsa-mir-4296, hsa-mir-4724, hsa-mir-1244-1,
hsa-let-7a-1, hsa-mir-4647, hsa-mir-548aa-2, hsa-mir-186, hsa-mir-1268b, hsa-mir-6885, hsa-mir-4453, hsa-mir-6895, hsa-mir-29b-2, hsa-mir-3942, hsa-mir-5047, hsa-mir-4706, hsa-mir-503, hsa-mir-24-1, hsa-mir-659, hsa-mir-4257, hsa-mir-6813, hsa-mir-3139, hsa-mir-579, hsa-mir-6805, hsa-mir-3165, hsa-mir-15a, hsa-mir-544b, hsa-mir-577, hsa-mir-6772,
hsa-mir-3646, hsa-mir-6756, hsa-mir-7976, hsa-mir-4285, hsa-mir-128-1, hsa-mir-642a, hsa-mir-6793, hsa-mir-3136, hsa-mir-3656, hsa-mir-142, hsa-mir-4441, hsa-mir-185, hsa-mir-561, hsa-mir-4676, hsa-mir-6735, hsa-mir-6849, hsa-mir-148b, hsa-mir-224, hsa-mir-6857, hsa-mir-5006, hsa-mir-375, hsa-mir-548t, hsa-mir-6084, hsa-mir-4761, hsa-mir-548u,
hsa-mir-569, hsa-mir-449c, hsa-mir-4534, hsa-mir-1287, hsa-mir-3189, hsa-mir-1908, hsa-mir-450a-2, hsa-mir-4469, hsa-mir-103a-2, hsa-mir-3692, hsa-mir-4749, hsa-mir-362, hsa-mir-7856, hsa-mir-8075, hsa-mir-1289-1, hsa-mir-641, hsa-mir-4526, hsa-mir-6819, hsa-mir-450b, hsa-mir-4745, hsa-mir-4666a, hsa-mir-3675, hsa-mir-4695, hsa-mir-7-1, hsa-mir-365a,
hsa-mir-643, hsa-mir-548al, hsa-mir-4637, hsa-mir-5000, hsa-mir-4640, hsa-mir-548s, hsa-mir-6862-2, hsa-mir-324, hsa-mir-425, hsa-mir-4793, hsa-mir-16-2, hsa-mir-4698, hsa-mir-1255a, hsa-mir-619, hsa-mir-6816, hsa-mir-6745, hsa-mir-5096, hsa-mir-223, hsa-mir-6771, hsa-mir-3618, hsa-mir-6505, hsa-mir-1227, hsa-mir-4774, hsa-mir-3176, hsa-mir-1914,
hsa-mir-939, hsa-mir-4673, hsa-mir-542, hsa-mir-4644, hsa-mir-4663, hsa-mir-2909, hsa-mir-2276, hsa-mir-609, hsa-mir-6856, hsa-mir-423, hsa-mir-3181, hsa-mir-6867, hsa-mir-3614, hsa-mir-7706, hsa-mir-6825, hsa-mir-3691, hsa-mir-3160-1, hsa-mir-221, hsa-mir-135b, hsa-mir-4470, hsa-mir-1307, hsa-mir-3657, hsa-mir-4654, hsa-mir-7704, hsa-mir-3611,
hsa-mir-151a, hsa-mir-6501, hsa-mir-6799, hsa-mir-574, hsa-mir-548c, hsa-mir-548aw, hsa-mir-6784, hsa-mir-7705, hsa-mir-4691
